Phenotype: protein/peptide modification: increased (caspofungin)
Species: Saccharomyces cerevisiae S288C
Database: Saccharomyces Genome Database phenotype annotations
Parent terms: is a protein/peptide modification: increased

Genes whose perturbation gives this phenotype (1):
- SEC59 (dolichol kinase): conditional, classical genetics, permissive temperature (23°C), dual phosphorylation of Slt2p is increased at 6hr relative to wt, in the presence of caspofungin PMID:20602334
